Organism: Danio rerio
Source: Gene Ontology annotations
Aspect: cellular component
Evidence codes: ISS sequence or structural similarity

Genes annotated directly (2):
- rpl27 (ribosomal protein L27): located in, ISS
- rps28 (ribosomal protein S28): located in, ISS

GO term: cytoplasmic side of rough endoplasmic reticulum membrane
The leaflet of the rough endoplasmic reticulum membrane that faces the cytoplasm, including any protein embedded in, attached to, or peripherally associated with it.
Identifier: GO:0098556
Parent terms: is a cytoplasmic side of endoplasmic reticulum membrane; part of rough endoplasmic reticulum membrane
